microRNA set: DNAJC19
Species: Homo sapiens
Database: miEAA, miRTarBase mature

microRNAs (11):
hsa-miR-149-5p, hsa-miR-155-5p, hsa-miR-192-5p, hsa-miR-215-5p, hsa-miR-329-3p, hsa-miR-362-3p, hsa-miR-370-5p, hsa-miR-3941, hsa-miR-5195-5p, hsa-miR-603, hsa-miR-8485
